# RNA polymerase II cis-regulatory region sequence-specific DNA binding

Organism: Bos taurus
Source: Gene Ontology annotations
Aspect: molecular function
Evidence codes: IBA biological aspect of ancestor; IEA electronic annotation; ISS sequence or structural similarity

Binding to a specific upstream regulatory DNA sequence (transcription factor recognition sequence or binding site) located in cis relative to the transcription start site (i.e., on the same strand of DNA) of a gene transcribed by RNA polymerase II.

Genes annotated directly (13):
- ATF6B (activating transcription factor 6 beta): contributes to, IEA
- CEBPB (CCAAT enhancer binding protein beta): contributes to, IEA | enables, IBA
- DHX36 (DEAH-box helicase 36): enables, ISS; IEA
- DHX9 (DExH-box helicase 9): enables, IEA; ISS
- E2F7 (E2F transcription factor 7): enables, IEA; ISS; IBA
- HOXB1 (homeobox B1): contributes to, IEA | enables, IBA; IEA
- MEF2A (myocyte enhancer factor 2A): enables, ISS; IBA; IEA
- NFE2L1 (NFE2 like bZIP transcription factor 1): enables, IEA; IBA; ISS PMID:10601325; ISS PMID:11342101; 4 more
- NFYA (nuclear transcription factor Y subunit alpha): contributes to, IEA | enables, IEA; ISS
- NKX3-1 (NK3 homeobox 1): enables, ISS; IBA; IEA
- SARS1 (seryl-tRNA synthetase 1): enables, ISS; IEA
- TCF15 (transcription factor 15): contributes to, IEA
- ZNF750 (zinc finger protein 750): enables, ISS; IBA; IEA

Genes annotated directly: enables, IBA (329):
FOXP2, ZNF746, CRX, ZNF691, E1BMR6, THRB, PRRX2, CREB3L3, HES4, BATF2, LOC618409, MXD3, MYF5, SCRT1, ZNF211, HNF1B, DMRTA2, ZNF683, ZNF579, SOX7, F1N3X9, ZNF652, HOXB2, ZNF892, SNAI2,
ZNF157, FOXE3, OVOL1, PAX2, ONECUT3, PAX8, TGIF2, ZBTB6, RFX5, ZSCAN26, LOC132344128, MYT1, ZBTB48, ZBTB34, ZBTB37, ZNF548, FOXK2, STAT5A, MYF6, ZNF146, ZNF389, HDX, ZBTB24, SOX15, FOXD4,
ZBTB11, ZNF570, HLF, ZNF711, RFX4, PAX3, LOC100141128, LOC112442214, RFX6, CARF, MXD1, SOX14, PEG3, OTX2, ZNF341, NKX2-4, TCF7L1, FOXL1, ZNF263, ATF3, DDIT3, HOXA5, HOXB4, ZNF202, ZNF280B,
NFATC1, TCF3, SP5, GATA3, FOXP4, ZNF692, KLF14, HOXD1, ZNF454, ZNF280C, NFIB, ZNF697, DMTF1, NKX6-1, NFKB1, MAF, NOBOX, IKZF3, ZNF621, LOC100139360, ZNF174, PPARG, PKNOX2, FOXK1, ZNF507,
FOXI3, CEBPD, ZKSCAN2, ZNF581, ZBTB8A, MESP2, ZIC2, TFEC, ZKSCAN5, ZGPAT, ZNF704, KLF2, ZNF879, ZFY, ZNF398, IRX2, ZBTB7B, ZNF567, ZNF311, SOX12, PITX1, FEZF2, FOXF2, RARA, HOXD3,
ZBTB39, ZSCAN20, TP63, STAT2, ZFP37, EMX2, EBF2, ZNF184, FOXB1, ZNF165, ZNF181, FOXD2, ZSCAN30, LYL1, POU1F1, HSF1, GLIS1, VAX2, HSF4, ZNF599, ZNF33B, VAX1, HOXC6, A0A3Q1MFN8, BATF,
LOC618456, ZNF304, NR1H2, ZBTB9, HOXD9, KLF17, FOXO6, ZNF134, MKX, ATF1, REPIN1, HEY1, LOC112441491, BCL6, THAP1, HOXA11, USF1, GLIS2, MEF2C, ZNF197, FOXL2, NR2F2, ZNF383, FOXD3, MAFF,
A0A3Q1LQF9, SKOR2, NR1D1, NKX2-2, IKZF5, ZNF648, ZFHX2, IRX5, BATF3, MEIS3, HBP1, ZBTB41, NOTO, POU3F3, ZNF397, HIVEP3, ZEB1, ZBTB2, KLF9, ZSCAN4, EMX1, MZF1, ZFHX4, ZNF793, EVX2,
NR1I3, ZNF18, ARNT, ZKSCAN1, ZNF829, EVX1, ZNF420, IRF6, GCM2, ZNF821, ZKSCAN7, ZIC1, SOX11, ZNF34, FOXA2, HOXC9, ZBTB26, ZNF568, F1MBT9, FOXE1, MNT, HOXB13, NKX1-2, EBF3, PBX4,
TCF7, NR4A2, LOC104968476, LOC132342110, MYNN, LOC781679, IRX1, ZNF366, IRF5, MSGN1, FOXA3, DMRT2, ZNF300, IKZF4, GSC2, NKX1-1, ZNF792, LOC104970105, LOC536229, MAFK, ZBTB17, GRHL2, ZNF572, ZIC3, CREB3L4,
HOXA3, ZNF623, DBP, FOXI2, GRHL3, HOXC10, ZNF350, DMRTA1, LOC509810, HOXA1, PROP1, HES2, POU5F1, ZNF219, ZSCAN23, SMAD9, FOXP1, ZNF143, NFATC2, ZNF274, SRY, ZNF502, LOC787287, MYOD1, ZNF205,
EGR4, ZNF580, ZKSCAN4, ZNF114, BSX, ZBTB38, ZNF79, ZNF296, SOX17, SMAD4, DLX2, ZNF212, NR5A1, MYCL, ZNF774, SP9, ZNF345, SCRT2, ZNF81, SLC2A4RG, ZNF135, HIVEP2, HOXD11, NR4A1, VDR,
SP4, HOXC5, ZBTB7C, ZNF276, BACH2, ZBTB32, ZBTB44, DMRT1, IRX6, ZNF7, ZIC5, ZNF688, SP2, FOXB2, ZBTB12, KDM6B, ZNF354A, ZNF324, PROX2, CREM, G3N1X6, POU6F1, IRF3, EN2, NR5A2,
ZFX, LOC132342105, GFI1, TEF

Genes annotated directly: enables, IBA; IEA (120):
- ARNT2 (aryl hydrocarbon receptor nuclear translocator 2)
- BACH1 (BTB domain and CNC homolog 1)
- BHLHE40 (basic helix-loop-helix family member e40)
- CC2D1B (coiled-coil and C2 domain containing 1B)
- CEBPE (CCAAT enhancer binding protein epsilon)
- CEBPG (CCAAT enhancer binding protein gamma)
- EGR2 (early growth response 2)
- EN1 (engrailed homeobox 1)
- F1MNS7
- FEZF1 (FEZ family zinc finger 1)
- FOS (Fos proto-oncogene, AP-1 transcription factor subunit)
- FOSL1 (FOS like 1, AP-1 transcription factor subunit)
- FOSL2 (FOS like 2, AP-1 transcription factor subunit)
- FOXC2 (forkhead box C2)
- FOXF1 (forkhead box F1)
- FOXJ1 (forkhead box J1)
- FOXO3 (forkhead box O3)
- FOXP3 (forkhead box P3)
- FOXQ1 (forkhead box Q1)
- GATA1 (GATA binding protein 1)
- GATA2 (GATA binding protein 2)
- GATA4 (GATA binding protein 4)
- GATA5 (GATA binding protein 5)
- GATA6 (GATA binding protein 6)
- GCM1 (glial cells missing transcription factor 1)
- GLI2 (GLI family zinc finger 2)
- GLI3 (GLI family zinc finger 3)
- HELT (helt bHLH transcription factor)
- HIVEP1 (HIVEP zinc finger 1)
- HNF1A (HNF1 homeobox A)
- HOXA13 (homeobox A13)
- HOXA2 (homeobox A2)
- HOXA7 (homeobox A7)
- HOXB5 (homeobox B5)
- HOXB7 (homeobox B7)
- HOXC11 (homeobox C11)
- HOXD13 (homeobox D13)
- IRF1 (interferon regulatory factor 1)
- IRF8 (interferon regulatory factor 8)
- JUN (Jun proto-oncogene, AP-1 transcription factor subunit)
- JUNB (JunB proto-oncogene, AP-1 transcription factor subunit)
- KCNIP3 (potassium voltage-gated channel interacting protein 3)
- KLF16 (KLF transcription factor 16)
- LEF1 (lymphoid enhancer binding factor 1)
- MAFA (MAF bZIP transcription factor A)
- MAFG (MAF bZIP transcription factor G)
- MAZ (MYC associated zinc finger protein)
- MEF2B (myocyte enhancer factor 2B)
- MEIS1 (Meis homeobox 1)
- MESP1 (mesoderm posterior bHLH transcription factor 1)
- MIXL1 (Mix paired-like homeobox)
- MYBL1 (MYB proto-oncogene like 1)
- MYC (MYC proto-oncogene, bHLH transcription factor)
- MYCN (MYCN proto-oncogene, bHLH transcription factor)
- MYOG (myogenin)
- MYPOP (Myb related transcription factor, partner of profilin)
- NANOG (Nanog homeobox)
- NHLH2 (nescient helix-loop-helix 2)
- NKX2-6 (NK2 homeobox 6)
- NKX2-8 (NK2 homeobox 8)
- NKX3-2 (NK3 homeobox 2)
- NKX6-2 (NK6 homeobox 2)
- NKX6-3 (NK6 homeobox 3)
- NR1D2 (nuclear receptor subfamily 1 group D member 2)
- NR1H3 (nuclear receptor subfamily 1 group H member 3)
- NR1H4 (nuclear receptor subfamily 1 group H member 4)
- NR2E1 (nuclear receptor subfamily 2 group E member 1)
- NR2E3 (nuclear receptor subfamily 2 group E member 3)
- NR2F1 (nuclear receptor subfamily 2 group F member 1)
- NR2F6 (nuclear receptor subfamily 2 group F member 6)
- NR4A3 (nuclear receptor subfamily 4 group A member 3)
- NRL (neural retina leucine zipper)
- ONECUT1 (one cut homeobox 1)
- OTX1 (orthodenticle homeobox 1)
- PAX1 (paired box 1)
- PAX6 (paired box 6)
- PBX1 (PBX homeobox 1)
- PBX3 (PBX homeobox 3)
- PDX1 (pancreatic and duodenal homeobox 1)
- PITX3 (paired like homeodomain 3)
- PKNOX1 (PBX/knotted 1 homeobox 1)
- PLAG1 (PLAG1 zinc finger)
- POU2F3 (POU class 2 homeobox 3)
- POU4F1 (POU class 4 homeobox 1)
- POU4F2 (POU class 4 homeobox 2)
- POU4F3 (POU class 4 homeobox 3)
- PROX1 (prospero homeobox 1)
- RAX (retina and anterior neural fold homeobox)
- RAX2 (retina and anterior neural fold homeobox 2)
- RREB1 (ras responsive element binding protein 1)
- SIX1 (SIX homeobox 1)
- SIX2 (SIX homeobox 2)
- SIX4 (SIX homeobox 4)
- SIX5 (SIX homeobox 5)
- SIX6 (SIX homeobox 6)
- SKIL (SKI like proto-oncogene)
- SMAD1 (SMAD family member 1)
- SMAD2 (SMAD family member 2)
- SMAD3 (SMAD family member 3)
- SMAD5 (SMAD family member 5)
- SNAI3 (snail family transcriptional repressor 3)
- SOX10 (SRY-box transcription factor 10)
- SOX21 (SRY-box transcription factor 21)
- SOX8 (SRY-box transcription factor 8)
- SOX9 (SRY-box transcription factor 9)
- SREBF2 (sterol regulatory element binding transcription factor 2)
- ST18 (ST18 C2H2C-type zinc finger transcription factor)
- STAT3 (signal transducer and activator of transcription 3)
- STAT5B (signal transducer and activator of transcription 5B)
- STAT6 (signal transducer and activator of transcription 6)
- TAL1 (TAL bHLH transcription factor 1, erythroid differentiation factor)
- TCF12 (transcription factor 12)
- TCFL5 (transcription factor like 5)
- THAP11 (THAP domain containing 11)
- UBP1 (upstream binding protein 1)
- ZBTB14 (zinc finger and BTB domain containing 14)
- ZEB2 (zinc finger E-box binding homeobox 2)
- ZFHX3 (zinc finger homeobox 3)
- ZNF148 (zinc finger protein 148)
- ZNF639 (zinc finger protein 639)

Genes annotated directly: enables, IEA (142):
AR ARX ASCL1 ASCL2 ATF2 ATF6 ATF7 BCL11A BHLHE41 CC2D1A CDK9 CDX2 CDX4 CHD7 CIART CLOCK CREB3L2 CTCFL CUX2 CXHXorf65 DACH1 DNMT3A E2F2 EBF1 EBF4
ELF1 ELF3 ELF4 ELK1 ELK3 ELK4 ESR1 ESR2 ETS1 ETV4 FOSB FOXC1 FOXJ2 GABPA GRHL1 GSX1 GTF2IRD1 H2AZ1 HAND1 HDAC1 HDAC5 HDAC6 HESX1 HIF1A HNF4A
HNF4G HOXA10 IRF4 IRF7 IRX3 JDP2 KDM1A KDM6A KLF4 KLF6 KLF8 LHX2 LITAF LOC132344338 MED12 MEIS2 MGA MITF MLXIPL MSC MTF1 NACC2 NCOA2 NEUROD1 NEUROD6
NEUROG3 NFAT5 NFATC3 NFE2L3 NFIA NFIC NFIL3 NFKB2 NFKBIZ NLRC5 NPAS4 NR3C1 NR6A1 NRIP1 NSD1 OGG1 PAX4 PAX5 PER1 PHOX2B POU2F1 RBBP4 REL RELA RELB
RORB RUVBL2 RXRA SIRT1 SIX3 SMARCA4 SOX1 SP1 SPIB SREBF1 SRF SUB1 SUZ12 TARDBP TBX1 TBX15 TBX19 TBX3 TBX4 TBX5 TBXT TET1 TET3 TFAP2C TFAP2E
TFCP2L1 TGIF1 THRAP3 TLX1 TNFRSF6B TOP1 WBP2 WT1 YAP1 YY1 ZNF217 ZNF277 ZNF281 ZNF335 ZNF395 ZNF410 ZSCAN21

Genes annotated directly: enables, IEA; IBA (30):
- CEBPA (CCAAT enhancer binding protein alpha)
- CREB3 (cAMP responsive element binding protein 3)
- E2F1 (E2F transcription factor 1)
- E2F3 (E2F transcription factor 3)
- E2F4 (E2F transcription factor 4)
- E2F5 (E2F transcription factor 5)
- E2F6 (E2F transcription factor 6)
- E2F8 (E2F transcription factor 8)
- EGR1 (early growth response 1)
- EOMES (eomesodermin)
- GMEB1 (glucocorticoid modulatory element binding protein 1)
- HEYL (hes related family bHLH transcription factor with YRPW motif like)
- HINFP (histone H4 transcription factor)
- JUND (JunD proto-oncogene, AP-1 transcription factor subunit)
- MYB (MYB proto-oncogene, transcription factor)
- NFE2 (nuclear factor, erythroid 2)
- NFE2L2 (NFE2 like bZIP transcription factor 2)
- NR2C1 (nuclear receptor subfamily 2 group C member 1)
- RBPJ (recombination signal binding protein for immunoglobulin kappa J region)
- RBPJL (recombination signal binding protein for immunoglobulin kappa J region like)
- TBR1 (T-box brain transcription factor 1)
- TBX10 (T-box transcription factor 10)
- TBX18 (T-box transcription factor 18)
- TBX2 (T-box transcription factor 2)
- TBX20 (T-box transcription factor 20)
- TBX21 (T-box transcription factor 21)
- TBX22 (T-box transcription factor 22)
- TBX6 (T-box transcription factor 6)
- TFE3 (transcription factor binding to IGHM enhancer 3)
- TFEB (transcription factor EB)

Genes annotated directly: enables, ISS (5):
ATF4, CALCOCO1, RBMXL2, TFAP2A, XBP1

Genes annotated directly: enables, ISS; IBA (4):
- TP53 (tumor protein p53)
- RFX2 (regulatory factor X2)
- FOXO1 (forkhead box O1)
- INSM1 (INSM transcriptional repressor 1)

Genes annotated directly: contributes to, IBA (5):
NFYB NFYC Q09YL7 SNAPC3 SNAPC4

Shown not to apply (1):
- DMRTC2 (DMRT like family C2): enables, IBA

Further genes annotated to more specific terms (30):
OLIG1, USF2, PGR, HES1, SCX, ATOH7, PRMT5, SNAI1, TWIST1, CRY1, CREB1, TCF21, ESRRG, NEUROD4, ESRRA, NEUROG1, TRIM24, HMGA2, PTF1A, BHLHA15, NEUROG2, CREB3L1, E4F1, NEUROD2, RXRG,
BMAL1, BHLHE23, BMAL2, HAND2, OLIG2

Identifier: GO:0000978
Parent terms: is a RNA polymerase II transcription regulatory region sequence-specific DNA binding; is a cis-regulatory region sequence-specific DNA binding
Child terms with annotated genes: serum response element binding (1); sterol response element binding (3); estrogen response element binding (7); cAMP response element binding (10); retinoic acid-responsive element binding (2); vitamin D response element binding (2); E-box binding (46); N-box binding (1)
